# regulation of oxidative stress-induced neuron intrinsic apoptotic signaling pathway

Organism: Homo sapiens
Source: Gene Ontology annotations
Aspect: biological process
Evidence codes: IDA direct assay; IEA electronic annotation; ISS sequence or structural similarity

Any process that modulates the frequency, rate or extent of oxidative stress-induced neuron intrinsic apoptotic signaling pathway.

Genes annotated directly (5):
- PARK7 (Parkinsonism associated deglycase): involved in, IDA (part of cellular response to hydrogen peroxide) PMID:15983381
- PARP1 (poly(ADP-ribose) polymerase 1): involved in, IEA
- PRNP (prion protein (Kanno blood group)): involved in, IEA
- PRODH (proline dehydrogenase 1): involved in, IDA PMID:23743200
- TREM2 (triggering receptor expressed on myeloid cells 2): involved in, ISS (happens during neuroinflammatory response; occurs in hippocampal neuron; happens during cellular response to magnesium starvation); IEA

Further genes annotated to more specific terms (18):
- ADCY10 (adenylate cyclase 10)
- AKT1 (AKT serine/threonine kinase 1)
- ATF4 (activating transcription factor 4)
- CTNNB1 (catenin beta 1)
- FBXO7 (F-box protein 7)
- FBXW7 (F-box and WD repeat domain containing 7)
- FGF2 (fibroblast growth factor 2)
- FZD1 (frizzled class receptor 1)
- HIF1A (hypoxia inducible factor 1 subunit alpha)
- IL10 (interleukin 10)
- MCL1 (MCL1 apoptosis regulator, BCL2 family member)
- MIR195 (microRNA 195)
- MMP2 (matrix metallopeptidase 2)
- NONO (non-POU domain containing octamer binding)
- PINK1 (PTEN induced kinase 1)
- PRKN (parkin RBR E3 ubiquitin protein ligase)
- PYCR1 (pyrroline-5-carboxylate reductase 1)
- WNT1 (Wnt family member 1)

Identifier: GO:1903376
Synonyms: regulation of neuron intrinsic apoptotic signaling pathway in response to oxidative stress
Parent terms: is a regulation of neuron apoptotic process; is a regulation of oxidative stress-induced intrinsic apoptotic signaling pathway
Regulates: regulates neuron intrinsic apoptotic signaling pathway in response to oxidative stress
Child terms with annotated genes: negative regulation of oxidative stress-induced neuron intrinsic apoptotic signaling pathway (15); positive regulation of oxidative stress-induced neuron intrinsic apoptotic signaling pathway (4); regulation of hydrogen peroxide-induced neuron intrinsic apoptotic signaling pathway (3)
